Organism: Rattus norvegicus
Source: Gene Ontology annotations
Aspect: molecular function
Evidence codes: IBA biological aspect of ancestor; IDA direct assay; IEA electronic annotation; IMP mutant phenotype; ISO sequence orthology; ISS sequence or structural similarity; NAS non-traceable author statement; TAS traceable author statement

Genes annotated directly (29):
- Ahr: contributes to, ISO | enables, IDA PMID:7812217; IBA; IEA; ISO
- Ar: enables, IDA PMID:2341409; ISS; IBA; ISO
- Arnt: contributes to, ISS; ISO
- Esrrb: enables, ISS; IBA; ISO
- Esrrg: enables, IEA; IBA
- Nkx3-1 (NK3 homeobox 1): enables, ISO
- Nr1h3: contributes to, ISO | enables, IEA; ISS; IBA; ISO
- Nr1h4: enables, IDA PMID:10334992; IEA; IBA; ISO
- Nr1h5: enables, IEA; IBA
- Nr1i2: enables, IDA PMID:10967130; ISS; IBA; IEA; 1 more
- Nr2f2: enables, ISS; IBA; IEA; ISO
- Nr3c1: enables, ISS; IBA; ISO
- Nr5a1: enables, NAS PMID:12865342; IEA; ISO
- Nr5a2: enables, IDA PMID:8668203; IEA; ISS (occurs in morula); ISO
- Pou5f1 (POU class 5 homeobox 1): enables, ISO
- Ppara: enables, IMP PMID:12189208; IMP PMID:12966092; IEA; ISS; 2 more
- Ppard: enables, TAS PMID:12573457; IEA; ISO
- Pparg: enables, IEA; ISS; IBA; ISO
- Rara: enables, TAS PMID:12193579; IEA; IBA; ISO
- Rarb: enables, NAS PMID:1655630; IEA; IBA; ISO
- Rarg: enables, IMP PMID:11072095; IEA; IBA
- Rorb: enables, IEA; IBA
- Rxra: contributes to, ISO | enables, IBA; ISO
- Rxrb: enables, IDA PMID:1662118; IBA; ISO
- Srebf1 (sterol regulatory element binding transcription factor 1): enables, IEA; ISO
- Stat3 (signal transducer and activator of transcription 3): enables, IEA; ISO
- Thra: enables, IEA; ISS; IBA; ISO
- Thrb: enables, IDA PMID:2457590; TAS PMID:2457590; IEA; IBA; 1 more
- Vdr: enables, IDA PMID:9579411; IEA; IBA; ISO

Genes annotated directly: enables, IEA (4):
- Nr4a1
- Nr4a3
- Rora
- Nr4a2

Genes annotated directly: enables, IBA (11):
- Ahrr
- Esrra
- Nr1d1
- Nr1d2
- Nr2c1
- Nr2c2
- Nr2e3
- Nr2f1
- Nr2f6
- Nr3c2
- Nr6a1

Genes annotated directly: enables, IEA; IBA; ISO (4):
Esr2, Nr1h2, Nr1i3, Rorc

Genes annotated directly: enables, IBA; ISO (4):
Esr1, Hnf4a, Rxrg, Pgr

Shown not to apply (1):
- Ar : enables, ISO

Further genes annotated to more specific terms (5):
- Pde3a (phosphodiesterase 3A)
- Abhd2 (abhydrolase domain containing 2, acylglycerol lipase)
- Paqr8
- Gper1
- Olr59

GO term: nuclear receptor activity
A DNA-binding transcription factor activity regulated by binding to a ligand that modulates the transcription of specific gene sets transcribed by RNA polymerase II. Nuclear receptor ligands are usually lipid-based (such as a steroid hormone) and the binding of the ligand to its receptor often occurs in the cytosol, which leads to its translocation to the nucleus.
Identifier: GO:0004879
Synonyms: ligand-activated sequence-specific DNA binding RNA polymerase II transcription factor activity; RNA polymerase II transcription factor activity, ligand-activated sequence-specific DNA binding
Parent terms: is a DNA-binding transcription factor activity, RNA polymerase II-specific; is a signaling receptor activity; is a ligand-modulated transcription factor activity
Child terms with annotated genes: nuclear steroid receptor activity (19); bile acid nuclear receptor activity (2)
